# Menkes disease

Organism: Homo sapiens
Source: Enrichr library Rare Diseases AutoRIF Gene Lists
Set type: genes associated with a disease
Resource: https://amp.pharm.mssm.edu/geneshot/

Genes (174):
ABCB7, ABO, ACR, ADCYAP1, AGA, AIDA, ALB, ALDH7A1, AMT, ANG, ANXA2, AP1S1, AP3S1, APOB, APOE, APP, ARSA, ARSB, ATOX1, ATP13A2, ATP1A2, ATP1A3, ATP6V0A2, ATP7A, ATP7B,
ATRX, BAD, BAX, BCR, BORA, BRAF, C2, C5, C6, C7, CA1, CA2, CA3, CAD, CASP3, CCS, CD2, CD4, CD46, CD68, CDC42, CLC, CLU, CNP, COG7,
COMMD1, COPA, COX11, COX17, COX19, CRP, CTNS, DBH, DTNBP1, ECD, ECHS1, EPS15, ERG, FKBP4, FMR1, GAN, GCK, GFAP, GOLGA4, GORAB, HAMP, HFE, HLA-A, HLA-B, HLA-DQB1,
HLA-DRB1, HMOX1, HP, HPRT1, HRAS, INS, KCNQ2, KIN, KRAS, KY, LAT, MAK, MAL, MARCO, MBD2, MBD3, MBD4, MC1R, MKNK1, MLPH, MMUT, MSC, MSTN, MT1A, MUC2,
MYB, MYC, MYO5A, MYOG, NAPB, NAV1, NES, NGF, NMS, NOS1, NPC1, NPS, NRAS, PAH, PAM, PCDH19, PDGFRB, PDZD11, PGAM4, PGK1, PIP, PLA2G4A, PNMT, POMC, PRKN,
PRNP, PTPN11, PYCR1, RAB27A, RAC1, RAF1, REN, RHO, RHOA, RIDA, RIN2, RPE, SCN1A, SCN2A, SCN8A, SCO1, SCO2, SELL, SEPSECS, SHOC2, SLC2A1, SLC31A1, SLC31A2, SLC33A1, SLC39A8,
SLC40A1, SLC9A2, SLC9A6, SNX27, SOD1, SOD3, SOS2, SP1, SPARC, SRL, STXBP1, TALDO1, TGOLN2, TNF, TNFRSF10A, TRPM2, TYR, UCHL1, UROS, VCP, VPS26A, VPS35, XG, XIAP
